# Meis1 (Meis homeobox 1) (part 1 of 7)

Organism: Mus musculus
Source: UniBind robust binding sites
Method: ChIP-seq peaks with a well-placed motif match, within 1000 bases of a transcription start site; from most of the collection's experiments

Genes with a site, most supported first (17216):
Lrrfip1, Tmem11, Kdg4, Sumf1, Rab3gap1, Ttc1, Zfp503, ENSMUSG00000117848, Klhl7, Mrpl33, Pds5b, Hmox1, Meis1, Otx1, Dcaf11, ENSMUSG00000053588, Sacs, Dap, Tcf4, Tle4, Ttll11, Meis2, Mbnl1, Akirin2, Tle1,
C630043F03Rik, Osbpl9, Matcap1, ENSMUSG00000110611, ENSMUSG00000110498, Ss18l2, Wdr75, Lta4h, ENSMUSG00000087120, Sun2, Gm16576, 8430426J06Rik, ENSMUSG00000089680, Setd4, Psmb1, Tbp, Hspa9, 4930445N18Rik, ENSMUSG00000085201, Gask1b, ENSMUSG00000102191, Gm43714, Lcorl, ENSMUSG00000105459, Dynll1,
ENSMUSG00000086368, Zfand2a, Katnal1, Ing3, Pvr, ENSMUSG00000090075, Gm45411, Ap1m1, Aktip, Gse1, Tspyl1, Tspyl4, Foxo3, Jmjd1c, Mbd6, Sertad2, Mir7671, Hoxb9, Hoxb2, Rhob, H1f2, Jarid2, Cast, Ssbp2, Gm32307,
Zhx1, Gm29394, Grina, Mir6953, Rbfox2, Gcat, ENSMUSG00000098164, Zfp945, Pknox1, ENSMUSG00000093323, Gm50455, Tshz1, Smarca2, Skida1, Snora17, Gapvd1, Rab33b, Gm38160, Khdc4, 4632404H12Rik, Kcnh2, 1700096K18Rik, Cad, Tfip11, Zfp68,
Gm42815, Zkscan14, Hoxa2, Actn4, Zfp710, Coq7, Gm45237, Maf, Cdon, Gramd1b, Tbcel, Ift46, Arid5a, Gm5099, Gm37168, Gm26564, Egr2, ENSMUSG00000092593, Zfp672, ENSMUSG00000087347, Tnfsfm13, Tnfsf12, Mnt, Gm28180, Vmp1,
Ptrh2, ENSMUSG00000075589, Hexim2, Ogfod3, Hexd, Narf, Trib2, ENSMUSG00000097580, Gm36495, Id2, Cage1, Caml, Ptdss1, Mterf3, Mtmr6, Gm49293, Zfp622, Rpl3, ENSMUSG00000105167, Usf3, Nxpe3, Mpc1, Zfp948, Eci1, E4f1,
Tgif1, Prkd3, Tcerg1, Men1, Osbp, Tnks2, Shoc2, Bbip1, Tcf7l2, Csf2ra, Npdc1, Rbm39, Elmo2, Spry1, Gm42922, Gstm6, Dph5, A930005H10Rik, Inip, Cachd1, Btf3l4, Nub1, Thap6, Rchy1, Hotairm1,
Hoxa1, ENSMUSG00000098537, ENSMUSG00000098536, ENSMUSG00000099068, Hoxaas2, ENSMUSG00000085696, 5730596B20Rik, Hoxa5, Hoxa9, Crebl2, Zfp27, Mir7668, Vrk3, Zfp473, Uvrag, Gm45185, LTO1, Bc1, Fgf20, Micu3, Mir7666, Cenpu, Gm10637, Gabarapl2, Swsap1,
Zfp809, Pknox2, Gm28320, Ralb, Camsap2, Ptprk, Nrbf2, Pfkl, Dapk3, Ric8b, Btg1, Nup107, Gm22123, Csf2, 2310033P09Rik, ENSMUSG00000072898, Rai1, Natd1, Tefm, Sp2, Atp6v0a1, Rundc1, Gm27029, Ptges3l, Mpp3,
Grb2, Gm11770, Gkap1, Gm29501, Depdc1b, ENSMUSG00000090358, Rarb, Gm48162, Hmbox1, Ints9, Mbnl2, Baalc, Oxr1, Trps1, Mir1907, Smdt1, Itgb5, 1600002D24Rik, Tfb1m, 1700102H20Rik, BC002059, Nme3, ENSMUSG00000118107, ENSMUSG00000089849, Supt3,
Ankhd1, Rnf14, Lars1, Ndst1, Txnl1, Wdr7, Cutc, Cox15, ENSMUSG00000100417, Ptpa, Slc25a25, Pbx3, Traf1, Ptgs1, Slc12a6, ENSMUSG00000096764, Itch, Zmynd8, Gm11476, Prelid3b, Mir3092, Rsrc1, Ube2q1, Gm42743, Gm20628,
H2bc18, Egf, Ndufs5, Ahdc1, Srpk2, Slc5a6, Atraid, Exoc1, Slc7a1, Tes, Gm15473, Garin1b, Chchd3, Osbpl3, ENSMUSG00000098749, ENSMUSG00000108371, ENSMUSG00000108574, 4930511E03Rik, Arl6ip5, Brk1, Depp1, ENSMUSG00000042087, Foxj2, C2cd5, Shisa7,
Ggn, Polg, ENSMUSG00000108599, Zfp143, Mylpf, Tbc1d10b, Cd151, Gm10575, Ap3m2, ENSMUSG00000054822, ENSMUSG00000109603, Gtf2e2, ENSMUSG00000049476, Galnt7, Use1, Asf1b, Gm10644, Zswim4, Tppp3, 6430548M08Rik, Klhdc4, ENSMUSG00000077421, Spc24, Sc5d, Slc37a4,
Gm26306, Pclaf, Aph1b, Tpbg, Elk1, Zc4h2, Mir206, Lincmd1, Ptp4a1, Cox5b, Satb2, Aox4, Gm20257, Ilkap, Stk25, Gm28536, ENSMUSG00000102277, ENSMUSG00000103400, Fcrlb, Ndufs2, Gm37272, Ppp2r5a, Stxbp5, ENSMUSG00000112146, Med23,
Gm47594, Kifbp, Gm31763, Zfp938, Cry1, Mybpc1, Tbk1, Plek, Gm12108, Trappc2b, ENSMUSG00000093006, Trim16, Ndel1, Tmem97, ENSMUSG00000095969, Hoxb5, Hoxb5os, Nfe2l1, Acox1, Ten1, Sec14l1, Gm11748, Rab10os, Prkd1, Ighv1-58,
Tbce, H2bc4, H2ac6, Serpinb6a, Ripk1, ENSMUSG00000114665, Riok1, Hivep1, Zfp708, Zfp58, Zfp87, Gm26965, 9330111N05Rik, Gm4211, Nnt, ENSMUSG00000116207, Pxk, Gm48859, C130012C08Rik, Gm18811, ENSMUSG00000102151, ENSMUSG00000087221, Angpt1, Atf4, Ccdc134,
Fgd4, Hes1, Cd47, Prdm9, Gm5165, 9530082P21Rik, ENSMUSG00000117575, Sgo1, Kdm4b, Cul2, Zfp521, 4933424G05Rik, Slc25a46, ENSMUSG00000092124, Apc, Rps14, Gm50352, Nedd4l, ENSMUSG00000114210, Oacyl, Tesmin, 2010003K11Rik, Pcx, Map3k11, Pcnx3,
Esrra, ENSMUSG00000117700, Patl1, Gnaq, Pax2, Slf2, ENSMUSG00000097636, Phpt1, Urm1, Ak1, Sp5, Dgkz, Galk2, Ckap2l, Gm14023, Mapre1, Pxmp4, Acss2, Dhx35, ENSMUSG00000053353, Gm37979, Mecom, Ccna2, 1700113A16Rik, ENSMUSG00000085956,
Aph1a, Plekho1, Lix1l, ENSMUSG00000088185, Gm43435, Wdr47, ENSMUSG00000104530, H2az1, ENSMUSG00000105676, Sh3glb1, Runx1t1, Snx30, Ctps1, Zmym6, Slc9a1, Mir5122, Hmgcl, Hycc1, ENSMUSG00000088842, Gm43386, Mrfap1, ENSMUSG00000029089, ENSMUSG00000105826, Srrd, Hps4,
Mapkapk5, Adam1a, Gm42878, Vps29, Rad9b, Asl, Kctd7, Tyw1, Baz1b, Hip1, Zfp655, Impdh1, Lncpint, Trim24, Fmc1, ENSMUSG00000085412, Abcg2, E230016M11Rik, A430078I02Rik, Hrh1, Itfg2, Bmal2, Kmt5c, Zfp667, Zfp329,
Zbtb45, Psmc4, Gmfg, Samd4b, Zfp175, Chd2, Picalm, 2310010J17Rik, Trim6, Eif4g2, Mical2, Gm21974, Vkorc1, Gm7461, Gm6410, Shcbp1, Gm32540, Gm7669, ENSMUSG00000084945, Vps36, Gm45412, Zfp869, Zfp963, Gm45546, Adgrl1,
Got2, Cep295, Gm27163, Pate1, Hspa8, Pkm, Cln6, Tbx18, Poc1a, Naa80, Nktr, Gm14636, Steep1, Ube2a, Mcts1, Il2rg, ENSMUSG00000092463, Pgk1, Sh3kbp1, Gm15261, Sulf1, Eya1, Gm28095, Vma22, Imp4,
Neurl3, Uxs1, Tpp2, ENSMUSG00000087022, Idh1, Xrcc5, Gm29358, Hjurp, Asb1, Ankmy1, ENSMUSG00000100247, ENSMUSG00000101791, Gm38140, Csrp1, Gm37101, Ptgs2os2, Rnasel, Glul, Teddm2, Mir8114, Zbtb18, Gm26801, Gm37542, ENSMUSG00000111447, Mtfr2,
Stx7, Msl3l2, ENSMUSG00000105203, Lrrtm3, 1110002J07Rik, Gm26576, Sbno2, ENSMUSG00000053603, Nr2c1, ENSMUSG00000112544, Kcnc2, Ddx56, Ogdh, Fbxo48, Eldr, Cnrip1, Gm37439, Peli1, ENSMUSG00000084769, Papolg, ENSMUSG00000085772, Ccng1, Mgat1, Alkbh5, Mapk7,
Elac2, Zkscan6, Zzef1, Cyb5d2, Ssh2, ENSMUSG00000070354, Evi2a, Crlf3, Rhot1, Rps6kb1, Nme1, Nme1-nme2, Spag9, Cdc6, Gm52966, ENSMUSG00000065251, Unk, Fbf1, ENSMUSG00000043993, Csnk1d, Atxn7l1, Etv1, Strn3, Nemf, ENSMUSG00000113302,
Actr10, Sgpp1, Rbm25, ENSMUSG00000086689, Otub2, Esyt2, Gm48079, Gm48017, A530046M15Rik, H4c12, ENSMUSG00000114329, ENSMUSG00000114525, Gfod1, ENSMUSG00000113492, ENSMUSG00000097375, Rnf44, Ercc6l2, Arrdc3, ENSMUSG00000089827, Gm47851, Pelo, Ngly1, Oxsm, Kat6b, Gm48004,
Dph3, Oxnad1, Cgrrf1, ENSMUSG00000061510, Haus4, Ngdn, Tnfrsf19, Fdft1, Rap2a, Dscc1, Ccn4, ENSMUSG00000091412, Kctd17, Gtpbp1, Ppp6r2, 4833422M21Rik, Snora2b, Prkag1, Cox14, Gm16537, Hoxc4, Gtsf1, ENSMUSG00000116936, ENSMUSG00000087556, Ephb3,
Etv5, Pcyt1a, Dop1b, Synj2, Tulp4, Prkn, Pacrg, Acat2, Gm6712, Zfp51, Gm49691, Pdpk1, Rab40c, Gm20468, Mtch1, Gm36199, Msh5, Gm20517, Bysl, Med20, Zfp119b, Hdgfl2, Mydgf, Gm9320, Xdh,
Ttc7, 4833418N02Rik, Adcyap1, Crem, Gm7523, Colec12, Gm10548, Tmco6, Gm15336, Mcc, A930012L18Rik, Zfp236, Kmt5b, Rbm4b, Yif1a, Prpf19, Gm45116, Sgms1, Rnls, Ankrd1, Gm32081, Mms19, Ubtd1, Smc3, Gm50402,
Echdc3, Brd3os, Gm25541, Gm13421, Gle1, BC005624, Usp20, Ggta1, Pdk1, Arhgap1, Zfp408, Gm10800, Traf6, Nat10, Lgr4, G630016G05Rik, ENSMUSG00000086328, D330050G23Rik, Shc4, Cops2, Morrbid, Ttl, ENSMUSG00000087151, Chchd5, Itpa,
Dtd1, Cstdc2, E130215H24Rik, A530013C23Rik, Zbtb10, Cpb1, Mynn, Pik3ca, Sox2, 4931440P22Rik, ENSMUSG00000103620, Fbxw7, Sh3d19, Pygo2, Selenbp1, ENSMUSG00000087610, Cfap276, Elapor1, Hs2st1, Selenof, Tln1, Creb3, Svep1, Atp6v1g1, Gm49891,
Urod, Hectd3, Rlf, Sesn2, Arid1a, ENSMUSG00000093180, Vwa1, Akap9, Abcb8, Cgref1, Slc4a1ap, Supt7l, Add1, Mir7036b, Rab28, Gm43183, Tec, Dipk1a, Ogfod2, Snrnp35, Lrwd1, Alkbh4, Mafk, Wipi2, Trrap,
Zkscan5, Ubl3, Gm42791, 5930430L01Rik, Gm4876, Calu, D630045J12Rik, Zfp775, Gm15050, Hoxa7, Tax1bp1, Gm43966, Creb5, Foxp1, Srgap3, Gm44081, Rpusd3, Tsen2, Mbd4, Ift122, Rad51ap1, Ferry3, Spx, Cnot3, ENSMUSG00000085039,
Zfp78, Sertad3, Sertad1, E130208F15Rik, Gm37452, Klf13, Tmem126b, Arrb1, Anapc15, Smpd1, Eif3c, Cln3, Apobr, Edrf1, Pwwp2b, Rnh1, Tnfrsf23, Nadsyn1, Dhcr7, ENSMUSG00000110110, Nsd3, Fnta, Gm24677, Slc25a42, Lsm4,
Nwd1, Otud4, Mt4, Cnot1, 4930513N10Rik, Ist1, Mir1957b, Msantd4, Fbxl12os, Gm48069, Ets1, Gm27240, Dcps, ENSMUSG00000110981, Pafah1b2, Arhgap20, ENSMUSG00000052143, Glce, Mir5133, Calml4, Parp16, Lactb, Atosa, Gm29164, 4930554C24Rik,
Plscr1, Slc9a9, Rbm5, Uqcrc1, Ubp1, Gm31410, Atp6ap2, Uba1, Ints6l, Gm14846, F8, Fundc2, ENSMUSG00000048709, ENSMUSG00000097797, Tcf24, ENSMUSG00000104025, Arfgef1, Gm38342, Zfp451, Actr1b, Inpp4a, Il1r1, Tgfbrap1, AI597479, Bivm,
Plcl1, Tns1, Ankzf1, Atg9a, Dnpep, Cul3, Agfg1, ENSMUSG00000093782, Ugt1a7c, Dusp28, Ppp1r7, Gli2, ENSMUSG00000101386, Kdm5b, Ppp1r12b, Lgr6, Zfp281, Platr23, Dennd1b, Gm37045, Ivns1abp, ENSMUSG00000100954, C230024C17Rik, Ier5, Sec16b,
Mrps14, Mir199a-2, Dnm3os, Vamp4, Mpc2, Dcaf8, Fh1, Cep170, Drc8, ENSMUSG00000102234, ENSMUSG00000088562, Smyd2, Ulbp1, Tnfaip3, Hint3, ENSMUSG00000065870, Snord3a, Mical1, Sesn1, Serinc1, ENSMUSG00000112581, Ccar1, Itgb2, Ptbp1, E130317F20Rik,
Slc39a3, Sgta, Tle6, Zfp873, Txnrd1, Gm38560, Poc1b, Galnt4, Gm48768, Osbpl8, Helb, Sros1, Mars1, Apon, Ehbp1, Cct4, Fam161a, Xpo1, Ahsa2, 1700030C12Rik, Gm47279, Sanbr, Rtn4, Sptbn1, Acyp2,
Ublcp1, Havcr2, Mapk9, Mrnip, Guk1, Zfp867, Nlrp3, Srebf1, Tom1l2, Drc3, Gid4, Atpaf2, Snord49b, Snord49a, 2410006H16Rik, Pfas, Vamp2, Prpf8, Taok1, Proca1, Nlk, Lgals9, ENSMUSG00000084969, ENSMUSG00000064856, Pex12,
Ska2, Prr11, Slc35b1, Gm29477, Atp5mc1, ENSMUSG00000087117, Stard3, 1700003D09Rik, Stat3, Mir6928, Plekhh3, Dhx8, 4930417O22Rik, Dusp3, Cfap97d1, Hdac5, Mir8101, Psmd12, Amz2, Wipi1, Abca5, Sumo2, Cyth1, Laptm4a, Gm48558,
Kidins220, ENSMUSG00000113774, Gm47705, Gm25408, G2e3, Gm527, Lrr1, Rdh12, Mir3067, Sipa1l1, Spata7, Mir3072, Inf2, Gm26645, ENSMUSG00000097806, Zscan26, Tubb2b, Gm6129, Nedd9, Sptlc1, Ctla2a, Gm49391, Zfp1008, ENSMUSG00000095020, Zfp712,
ENSMUSG00000114516, Lysmd3, Arsb, Gm47210, ENSMUSG00000113631, Poc5, Hexb, Mast4, Pde4d, Emb, Gm17509, Tmem267, 3110070M22Rik, Samd8, Gm37590, Gm26660, Ankrd28, Galnt15, Gm15221, Ppp1r3e, Pabpn1, Cpap, Parp4, Dleu2, ENSMUSG00000097997,
ENSMUSG00000098626, Nudt18, Lpar6, Tpt1, Gm4285, Akap11, Fbxl3, Oxct1, ENSMUSG00000088749, Osmr, Nipbl, Gm17044, Cdh18, Trio, Gm49077, Eny2, Nudcd1, ENSMUSG00000115477, Gm15943, Fbxo32, Ndufb9, Tatdn1, Gm19510, Asap1, Slc45a4,
Mafa, Gm49540, Myh9, Triobp, Gm10863, Pla2g6, Tnrc6b, Creld2, Alg12, Rabl2, Gm49173, Slc38a2, Gm38144, Tuba1c, Aqp5, Tmt1a, Gm5475, Krt80, Aaas, Gm36246, Hoxc5, Mir615, Gm49482, Clec16a, Mapk1,
Ap2m1, Ccdc80, ENSMUSG00000022639, ENSMUSG00000102101, Hemk2, Ltn1, A930006K02Rik, Gm49626, Gm49625, Runx1, Map3k4, 4732491K20Rik, Lix1, Pkmyt1, Flywch1, Gm16275, Prss30, Tedc2, Hagh, Fahd1, Spsb3, Nubp2, Ciao3, Ergic1, Gm26724,
Cmtr1, Glo1, Wdr4, Gm50103, H2-Q10, Dhx16, Cdc5l, B230354K17Rik, Ccnd3, Rftn1, Plcl2, Zfp119a, Zfp959, Cdc42ep3, Cyp1b1, Eml4, Ppm1b, Thoc1, Usp14, Riok3, Hars1, Hars2, Rbm27, Gm4013, Gm4221,
Spire1, Psmg2, Cep76, Mbd2, Cxxc1, Acaa2, ENSMUSG00000088689, Gm23119, Slc66a2, Gm45871, Slc25a45, Snx15, Wdr74, Zfp91, Lpxn, Gm44505, Psat1, D930032P07Rik, Hoga1, Avpi1, Gbf1, Stn1, Ablim1, Usp6nl, Celf2,
ENSMUSG00000102196, Rsu1, Gm13270, Arl5b, Nsun6, Nacc2, F730016J06Rik, Setx, Ntng2, 6530402F18Rik, Fubp3, Sh2d3c, Cntrl, ENSMUSG00000108210, Arpc5l, ENSMUSG00000098320, Gm28639, Nr4a2, Gm13574, Slc25a12, Metap1d, Sp3, Gm14425, Ptprj, Tspan18,
Cd82, Iftap, Trim44, BB218582, Fmn1, Ino80, Ehd4, Shf, Zc3h6, Gm10762, Ptpra, ENSMUSG00000086831, Mkks, Slx4ip, Gm56450, Zfp120, Pygb, Fam110a, Rpn2, Mroh8, Gm14221, ENSMUSG00000085274, ENSMUSG00000085129, Sall4, Gm17308,
C230057A21Rik, Lrrcc1, ENSMUSG00000082766, Hps3, Ect2, 1700125G22Rik, Ttc14, Hspa4l, Larp1b, Gm37854, 5031434O11Rik, ENSMUSG00000104339, Serp1, Eif2a, Gpr149, Gm34240, Ssr3, ENSMUSG00000048916, Ppm1l, Trim2, Etv3, Dpm3, Efna3, Rab13, S100a13,
S100a1, Mindy1, Ensa, Mtmr11, Ddx20, Dram2, Cept1, Strip1, ENSMUSG00000078604, Vcam1, Dbt, 1700061I17Rik, Sec24d, Alpk1, Aimp1, Tbck, Ppp3ca, Gm4861, Rmdn1, Mms22l, Manea, C9orf72, ENSMUSG00000084828, Aptx, Fam219a,
Dnai1, Dctn3, Dnajb5, Atosb, Ccdc107, Rmrp, Reck, Hsdl2, Slc31a1, Fkbp15, ENSMUSG00000086413, Rps6, Wincr1, Pgm1, Nrdc, Faf1, Ccdc163, Mmachc, Zfp691, Phactr4, Pafah2, Mtfr1l, Syf2, Micos10, Arhgef10l,
Mad2l2, Phf13, Nadk, Cdk6, ENSMUSG00000105864, A930003O13Rik, Chpf2, Prkag2os1, Galntl5, Lmbr1, ENSMUSG00000097561, Hadha, Hadhb, Babam2, Tnip2, Tmem128, Bod1l, Gm43184, Gm42983, Gm42639, 5830416I19Rik, Klf3, Gm34648, Cnot6l, Lin54,
Cops4, ENSMUSG00000087786, A430073D23Rik, Ficd, 2210016L21Rik, Sppl3, Triap1, Gatc, ENSMUSG00000094377, ENSMUSG00000096243, Rplp0, Drc10, Tpcn1, AI480526, Vps33a, Gm42651, ENSMUSG00000085433, Rabgef1, Auts2, Ssc4d, Ap4m1, Mcm7, Zfp157, Get4, Cox19,
Mrm2, Nudt1, Brat1, Radil, Slc46a3, ENSMUSG00000108207, Rpa3, Umad1, Gm45062, Glcci1, ENSMUSG00000093317, Ube2h, 1700095J07Rik, Malsu1, Gm29430, Hoxa4, Hoxa3, Gm28308, Hpgds, Gm10445, Gm44012, Tprkb, Nat8f1, Snrpg, Vmn1r-ps26,
ENSMUSG00000107397, Ccdc174, Gm44712, Mitf, Gm44107, Rad18, Tatdn2, Tmcc1, Ninj2, Gm16556, Zfp384, 2310001H17Rik, Magohb, Gm44958, Cdkn1b, Gm44069, Recql, Golt1b, Myadm, Tsen34, Mboat7, Rdh13, Ube2s, Clcn4, Mir5620,
Prkd2, Ppp1r37, Gsk3a, Cic, 4732471J01Rik, Psmd8, Cox7a1, Haus5, Gm21982, Garre1, Zfp507, E130304I02Rik, Gm38285, Zfp788, Gm15545, Prmt1, Gtf2h1, Hps5, Nav2, Gm29295, Gm44686, Gm44861, ENSMUSG00000109037, ENSMUSG00000109808, Gm25579,
Nupr1, Sephs2, Gm44729, Ctf1, Stx4a, Hras, Lrrc56, Tspan4, Polr2l, Chid1, Cttn, Evi5l, Zfp958, ENSMUSG00000108941, Efnb2, ENSMUSG00000040467, Naxd, Cars2, Slc9d1, Dcun1d2, ENSMUSG00000107742, Upf3a, Agpat5, Ckap2, Tacc1,
Ash2l, ENSMUSG00000110417, Tti2, Saraf, ENSMUSG00000084954, Lrp2bp, ENSMUSG00000100706, Csgalnact1, Zfp868, Gatad2a, Ell, Babam1, Mrpl34, Pkn1, Dcaf15, Rad23a, Rbl2, Herpud1, Gm15890, Ap1g1, Cmtr2, Aars1, Wdr59, Zfp1, ENSMUSG00000097812,
Banp, Gm27011, Gm10717, Cep57, Fam76b, Slc36a4, Mrpl4, Pde4a, ENSMUSG00000097439, Dnm2, Stt3a, Gm26787, Hinfp, Vps11, Gm47204, Hmg20a, Csk, Gm49334, ENSMUSG00000111180, Rab11a, ENSMUSG00000095738, Plekho2, Rnf111, Mapk6, Cdc50a,
4930429F24Rik, Gm37805, ENSMUSG00000065346, Tfdp2, Acp3, Rhoa, Tcta, Ip6k2, Ccdc51, Tma7, Stt3b, D730003K21Rik, ENSMUSG00000110730, Ano10, 1110059G10Rik, Kif15, Ppp2r3d, Otud5, Slc9a6, Snx12, Tbc1d8b, Pir, Prex2, Lactb2, Rdh10,
Lmbrd1, Bag2, Dst, Gm28415, Slc67a2, Gls, Boll, Nif3l1, Casp8, Mpp4, Creb1, ENSMUSG00000093956, Smarcal1, Cnppd1, Retreg2, Dock10, Mir8096, Cops7b, Neu2, Hes6, Cops9, Pask, Slc35f5, Cxcr4, Gm25549,
Rassf5, Srgap2, Fam72a, Plekha6, Gm28501, Nek7, Glrx2, Uchl5, Ro60, Gm29170, Gm15479, Cep350, ENSMUSG00000102833, Fam20b, Rabgap1l, Suco, ENSMUSG00000092188, Kifap3, Dcaf6, ENSMUSG00000088618, Pou2f1, Gm26665, Uap1, Gm37748, Ufc1,
Alyref2, ENSMUSG00000094668, Igsf8, Gm7871, Ifi204, Sdccag8, ENSMUSG00000086350, Cox20, Smyd3, Sde2, Tmem63a, ENSMUSG00000085563, Disp1, ENSMUSG00000097416, Akap12, Pcmt1, Ginm1, 4930598N05Rik, Utrn, Arg1, ENSMUSG00000112758, Cenpw, Ncoa7, ENSMUSG00000097742, Fyn,
Gtf3c6, Amd1, Wasf1, Cep57l1, Lin28b, Man1a, Gm16998, Ranbp2, Psap, Sar1a, Tysnd1, Vps26a, Hnrnph3, Pbld2, Reep3, Arid5b, Ank3, ENSMUSG00000112433, ENSMUSG00000112623, Stk11, Mbd3, Tcf3, Rexo1, Oaz1, Timm13,
Gadd45b, Thop1, Matk, Apba3, Mrpl54, AU041133, Glt8d2, Hcfc2, Hsp90b1, Ttc41, Ccdc38, Tmcc3, Dusp6, Ppp1r12a, Atxn7l3b, ENSMUSG00000097185, Thap2, Ptprr, Mdm2, Gm16321, Llph, ENSMUSG00000112716, Lemd3, Slc16a7, Cdk4,
Tspan31, A730063M14Rik, ENSMUSG00000098057, Nxph4, Prim1, Coq10a, Myl6, Myl6b, Rps26, Rdh5, Tespa1, Rnf185, 8430429K09Rik, 4921536K21Rik, Dusp18, Tcn2, Tbc1d10a, Mtmr3, Ewsr1, Rhbdd3, Gck, Ccm2, Ppp3r1, Gm12022, 4933406G16Rik,
Aftph, Rel, Fancl, Gm12092, Insyn2b, Rnf145, Cnot6, Maml1, Sec24a, Uqcrq, Slc22a4, Ccdc69, G3bp1, Gm12258, Trim17, H2ac25, H2bc26, ENSMUSG00000106175, Cops3, 4930412M03Rik, Mir6921, Dhrs7b, Gm45605, Ulk2, Specc1,
Tvp23b, Pmp22, Myh10, Tmem107, Mpdu1, Mir1934, 9230020A06Rik, Ankfy1, Crk, Gosr1, Nsrp1, Mir423, Myo18a, Supt6, Sdf2, Aldoc, Ift20, Tnfaip1, Rab11fip4os2, Utp6, Gm17268, Mrm1, Usp32, Bcas3, Brip1,
Brip1os, Rnft1, Tubd1, Rnf43, Kat7, Gm11520, Hoxb4, Hoxb3, Hoxb1, Cdk5rap3, D030028A08Rik, Pnpo, Gm11592, Mrpl45, Fbxo47, Gm11630, Rara, Krt13, Stat5a, Vps25, Kansl1, ENSMUSG00000082706, Tanc2, Taco1, ENSMUSG00000085255,
Map3k3, Smarcd2, Ddx5, Kpna2, Gm11699, Cd300lb, Nat9, Slc38a12, Exoc7, Septin9, Pgs1, Cant1, Sgsh, Slc26a11, Metrnl, Rdh14, Gm48896, Hbp1, Nubpl, Gm22973, ENSMUSG00000099250, ENSMUSG00000105145, ENSMUSG00000105398, ENSMUSG00000113278, ENSMUSG00000114028,
Gm33929, Gm39473, Pals1, Rdh11, Zfp36l1, Ptgr2, Isca2, Npc2, Jdp2, Gm47863, Psmc1, Lyset, Moap1, Serpina3h, Syne3, Vrk1, Tmem179, ENSMUSG00000094787, ENSMUSG00000102313, ENSMUSG00000102332, ENSMUSG00000106601, Ighv1-82, Zfp386, Akr1c13, Gm47514,
Idi1, Gm48574, Actn2, Gli3, Elmo1, ENSMUSG00000105580, H2ac15, H2bc15, Gm48356, H4c3, E2f3, Gm48703, ENSMUSG00000114585, Ranbp9, Mylip, Spin1, Mxd3, Lman2, Ubqln1, Isca1, ENSMUSG00000089875, Platr25, Gm47602, Zfp457, Ell2,
ENSMUSG00000114125, Rhobtb3, Nr2f1, Adgrv1, Cetn3, ENSMUSG00000097793, ENSMUSG00000114372, Ccnh, ENSMUSG00000089940, Tent2, Homer1, Wdr41, Rad17, ENSMUSG00000078941, Trappc13, Trim23, Shld3, Adamts6, Kif2a, 3830408C21Rik, Mocs2, Top2b, Mrps16, Usp54, ENSMUSG00000099966,
Zswim8, Adk, Dennd6a, Arhgef3, Gm49616, Glt8d1, Spcs1, Sh3bp5, Hacl1, Btd, Gm49387, Ccser2, ENSMUSG00000115275, Dlgap5, Pip4p1, Rnase4, Ang, Dad1, Abhd4, Prmt5, Pck2, Ipo4, Tinf2, Gm49067, Zmym2,
Eef1akmt1, 1700039M10Rik, Cab39l, Setdb2, Cdadc1, Gm19716, Spata13, Spryd7, Ints6, Fbxo16, Ptk2b, Fndc3a, Tsc22d1, Gm30246, Klf5, ENSMUSG00000088971, Mycbp2, Ednrb, Gm37495, ENSMUSG00000115652, Ccdc152, Ttc33, ENSMUSG00000087532, Ptger4, Gm20957,
Wdr70, Nup155, C1qtnf3, 1810049J17Rik, Spag1, Azin1, Cthrc1, Slc25a32, Dcaf13, ENSMUSG00000097805, Eif3e, Samd12, Rnf139, Gm49356, ENSMUSG00000097493, ENSMUSG00000115752, Ptk2, Gm49066, Zfp707, Plec, Hsf1, Bop1, Dgat1, Fbxl6, Slc52a2,
Ppp1r16a, C030006K11Rik, Gm22107, Txn2, Ift27, Josd1, Dnal4, Cbx6, Npcd, Enthd1, Tef, Aco2, Phf5a, Srebf2, Poldip3, Rnu12, Cyb5r3, Gm49463, Trmu, Gm49548, Hdac10, Arsa, Prickle1, Pfkm, Senp1,
ENSMUSG00000097150, 4930578M01Rik, ENSMUSG00000090500, Atf1, Cela1, Tns2, Copz1, ENSMUSG00000084304, Hapstr1, Litaf, Zc3h7a, Cebpd, ENSMUSG00000077350, Thap7, Gm49785, Klhl6, Map6d1, ENSMUSG00000116913, Chrd, Thpo, Rfc4, ENSMUSG00000116733, Xxylt1, E130310I04Rik, Slc49a4,
Hspbap1, ENSMUSG00000086324, Eaf2, Golgb1, Gm49599, 4932412D23Rik, Gm20942, Hspa13, Gm33255, Tiam1, Ifnar2, Chaf1b, ENSMUSG00000023795, 6530411M01Rik, Mrpl18, Tcp1, Afdn, Rgmb, Zfp960, Zfp54, Zfp40, Prss22, Nherf2, Mrps34, Lmf1,
Mettl26, Gm26885, Btbd9, Gm50240, Tsbp1, ENSMUSG00000082103, Ddx39b, Gm22589, H2-T24, Cd2ap, Rcan2, Mrps18a, Zfp318, Mir6976, Srf, Ubr2, Tfeb, ENSMUSG00000117009, Micos13, Lonp1, Fbxl17, Gm49862, Man2a1, Ralbp1, Ypel5,
Dpy30, Yipf4, Rasgrp3, Map4k3, ENSMUSG00000054957, 1110020A21Rik, Gm30117, Prkce, Mettl4, 2700099C18Rik, Bambi, Svil, Mpp7, Greb1l, Rmc1, Osbpl1a, ENSMUSG00000117536, Trappc8, Rnf125, Map3k2, ENSMUSG00000089529, Pura, Spry4, ENSMUSG00000118257, ENSMUSG00000085289,
Nr3c1, Tnfaip8, Sncaip, Csnk1g3, Zfp608, Minar2, Dctn4, Csnk1a1, Sec11c, Elac1, BC031181, Gm50313, Katnal2, Gm18978, Adnp2, Gm50209, Atp9b, Mbp, ENSMUSG00000118012, Zfp516, 1810055G02Rik, Chka, LOC132660285, Mus81, Snx32,
ENSMUSG00000043488, Neat1, ENSMUSG00000098986, Vps51, Arl2, Ppp2r5b, Plcb3, Fkbp2, Cox8a, Atl3, Ubxn1, B3gat3, Sdhaf2, Cpsf7, Vps37c, Slc15a3, ENSMUSG00000118027, Dtx4, Fam111a, ENSMUSG00000086213, Gcnt1, Rfx3, Atad1, Stambpl1, Acta2,
Kif20b, Sorbs1, Lcor, Arhgap19, Rrp12, Pyroxd2, Slc25a28, BC037704, Dnmbp, Lzts2, Kcnip2, Actr1a, Taf5, Dusp5, Gm50394, Gm31912, Gm50286, Eif3a, Fam107b, Frmd4a, Camk1d, Atp5f1c, Kin, Yme1l1, Mastl,
Il1rn, Tubb4b, Paxx, Traf2, Surf2, Surf1, Med27, Rapgef1, Kyat1, Pomt1, Lmx1b, ENSMUSG00000089596, Psmd5, Rab14, Mrrf, Rbm18, Gm27197, Zeb2, Arl6ip6, Prpf40a, Sp3os, Dnajc10, Slc43a1, ENSMUSG00000085135, Madd,
4631405J19Rik, Ext2, Alkbh3, Caprin1, Pax6os1, Immp1l, Kif18a, Gm13986, Eif2ak4, Srp14, Rpusd2, Tmem87a, Ganc, ENSMUSG00000081967, Spata5l1, Zfp661, Zc3h8, ENSMUSG00000082044, Prnp, Prn, Shld1, Apmap, Tm9sf4, Gm14224, Ralgapb,
Zhx3, Sys1, Zswim1, Gm11475, ENSMUSG00000092849, Gnas, Atp5f1e, Taf4, 4921531C22Rik, Osbpl2, Uckl1, Zfp512b, Zfhx4, Pkia, Rpl22l1, ENSMUSG00000103827, Gnb4, ENSMUSG00000083388, Gm12564, Mfsd8, Abhd18, Gm2011, 4930577N17Rik, Elf2, Setd7,
Ufm1, Tm4sf1, ENSMUSG00000088570, Dhx36, Schip1, Rapgef2, Etfdh, 4930579G24Rik, Tmem131l, ENSMUSG00000074513, Gatb, ENSMUSG00000085527, Slc25a44, Lmna, Gon4l, Thbs3, Pmvk, Il6ra, Gm42809, Gatad2b, Tdrkh, Snx27, Cdc42se1, ENSMUSG00000106431, H2bc21,
H2ac20, Polr3gl, Gphr, Gja5, Gdap2, Wdr3, Sike1, Lrig2, ENSMUSG00000105659, Lrif1, Rbm15, Gstm1, ENSMUSG00000105961, Slc25a24, Gm19391, Vav3, ENSMUSG00000093054, Snx7, Slc44a3, A530020G20Rik, Bcar3, Gm43011, Gm43765, Pitx2, Papss1,
ENSMUSG00000087877, Lamtor3, Gm43689, Gm43725, Pdlim5, Clca3a1, Ifi44l, Asph, ENSMUSG00000106355, ENSMUSG00000085027, Tmem67, Triqk, Prdm13, Coq3, Casp8ap2, Rars2, Orc3, Dcaf12, ENSMUSG00000096974, Nr4a3, ENSMUSG00000081504, ENSMUSG00000082613, Pakap, Ecpas, Ugcg,
Gm12421, Bnc2, Hacd4, Gm12609, Elavl2, Plaa, Junos, Acot11, Elavl4, Ipp, Nasp, Eif2b3, Eri3, Ipo13, Gm12898, Foxj3, Frg2f1, Nfyc, 1700021L23Rik, Inpp5b, Cdca8, Airim, Trappc3, Clspn, Gjb3,
Ccdc28b, Snora16a, ENSMUSG00000105911, Snora44, ENSMUSG00000064949, ENSMUSG00000080615, Smpdl3b, Rsrp1, Nipal3, Usp48, Alpl, Dhrs3, Draxin, Gm13203, ENSMUSG00000084807, Acot7, Gm13645, Faap20, Acap3, Pusl1, ENSMUSG00000106658, Krit1, Ankib1, Mterf1b, Sema3a,
Cd36, 5031425E22Rik, Nup42, Tmub1, ENSMUSG00000105858, Rheb, Ube3c, Ost4, Preb, Mir3473e, Fosl2, Poln, Haus3, Mxd4, Sh3bp2, Htt, Acox3, Gm42507, Nkx3-2, Gm36017, Gm10441, Tbc1d1, Gm3716, Gm43793, Gm43279,
Atp10d, Sgcb, Scfd2, Srd5a3, Cep135, ENSMUSG00000088949, Naaa, Nup54, Abraxas1, Gm43514, Gm43423, Chfr, Golga3, ENSMUSG00000086247, Pole, Ulk1, Git2, Pxn, Bicdl1, Trafd1, Gm42020, Tmem120b, Diablo, Denr, Gm43661,
Abcb9, Mphosph9, Mtrfr, Kmt5a, Ddx55, Gtf2h3, Eif2b1, Atp6v0a2, Sumf2, Limk1, Tmem270, Cldn15, Gm38232, Snx8, Tnrc18, Gpr12, Polr1d, ENSMUSG00000087647, Brca2, Thsd7a, Smim30, 1110019D14Rik, Zfp800, Flnc, ENSMUSG00000086542,
ENSMUSG00000099073, Gm44296, ENSMUSG00000029837, Agk, ENSMUSG00000102373, Eif2ak3, ENSMUSG00000107440, ENSMUSG00000079511, Ccdc142, Dguok, Stambp, ENSMUSG00000107926, Cct7, Nfu1, Arhgap25, Isy1, Cnbp, ENSMUSG00000107798, Eefsec, Mcm2, Tmf1, Gm20705, Arl8b, Brpf1, Gm43935,
Gm43912, Tamm41, 6820426E19Rik, Bms1, Cacna1c, Gm5112, Pex5, Cdca3, Usp5, Gapdh, Cracr2a, Gm44000, Gm34224, ENSMUSG00000107565, Borcs5, Gpr19, Gm36582, H4c16, Arhgdib, Tfpt, Prpf31, Pira12, Lilra6, Gm15931, Zfp628,
Zfp324, Selenow, Nop53, ENSMUSG00000093249, Bicra, Ccdc9, Sae1, Tmem160, Calm3, Fbxo46, Fosb, Gm44659, Rpl7a-ps8, Plaur, Arhgef1, B9d2, Gm20479, Fbxo27, Mrps12, Sars2, Hnrnpl, Gm44702, Zfp383, Zfp568, Lin37,
Pdcd2l, Lsm14a, ENSMUSG00000108732, Cebpg, 1600014C10Rik, Zfp975, Zfp715, Lin7b, Bax, Plekha4, Ldha, Gm2788, Gas2, ENSMUSG00000088722, Gm45212, Mef2a, ENSMUSG00000086628, Rgma, Chaserr, Gm44737, Mfge8, Gm37608, Vps33b, Furin, 2900076A07Rik,
Whamm, Tmem126a, Gm44907, Tenm4, Xrra1, Spcs2, Gm34821, Fam168a, Stard10, Clpb, Lamtor1, Tomt, Trim21, ENSMUSG00000073867, ENSMUSG00000109749, Copb1, B230311B06Rik, Slc68a2, Cdr2, Atxn2l, Cdipt, Zfp696, Tacc2, Lhpp, ENSMUSG00000110282
